Set: PMC3546428-1471-2164-13-619-S2.xlsx-MET-symbol MET
Species: Homo sapiens
Database: Enrichr library Rummagene kinases
Study: PMC3546428
Set type: gene sets mined from supplementary tables of open-access papers
Resource: https://rummagene.com/

Genes (520):
SNTB1, GADD45A, GAS6, ETV6, ERO1B, FABP1, ACAD11, ABCB6, GYS1, ABCG2, SYNE2, SULF2, GLYAT, LRIG1, HBEGF, SLPI, DDIT3, SMOX, GABPB1, PHF10, MPC1, ANXA5, TJP3, LBP, PHGDH,
CHD1, AKR1C3, NRP2, TUBB3, MAPK3, LURAP1L, CIAO2B, CDH17, ALPL, CPN1, GLUD1, ASCC1, EPHA7, GSTA3, CD164L2, CPT2, FABP5, AQP11, SDR42E1, RTN4, DCXR, ANGPTL4, CPB2, GSTM4, CD81,
PPP1R15A, ISYNA1, VIM, CALY, CTH, RDH10, FRK, LRG1, PMEPA1, PRXL2B, CCN2, SLC43A3, MMP7, CDK2, RARA, EPB42, H1-0, CFHR1, COL7A1, ABHD4, DBI, AIG1, CD274, TRIM54, PAQR9,
SELENBP1, DIO1, RHOBTB1, STAT4, EAF1, POLR3H, MFN1, PDIA4, ANGPTL3, SERPINF2, ITGB1, PHKG1, RAB12, CISH, PDZRN3, XIRP2, CYP3A43, WSB1, BPHL, SNX20, DGAT2, CYP2A6, NUCB2, AKR1C2, IER3,
SLC30A7, APPBP2, ACVR1, OGN, SNX9, TIMMDC1, HSPA5, STK25, QPRT, CXCL10, FABP9, ADAM30, F8A1, CYP2A13, NCOA6, EPG5, SLC25A23, F8A3, DNAJC25-GNG10, UBD, LINS1, AGXT, GCKR, NCKIPSD, HMGA1,
ASB12, DMAC2, QTRT1, CYP4A11, SSBP2, MOAP1, ABHD2, PLCE1, SCN1B, TREX1, DERL3, TMED8, POPDC1, OXT, TDO2, HJV, MYO15A, GGCT, TMEM140, CPA1, COMT, PSMG2, GCC2, CD40, AK8,
ENDOD1, EEF1B2, GAMT, VAV1, PDK2, BRD2, CD79B, ESRRA, CFHR2, LRRC4, ATXN2, PIERCE1, MS4A6A, EEPD1, SLBP, FGG, PAFAH1B3, HMGCS2, PGM2, HSPA4, ANXA2P2, MBL2, CLDN2, EEA1, HSD17B8,
SLC25A46, ALDH6A1, GPHRA, KYNU, TNNT2, KLK5, CYP2A7, SAT1, PTPRN2, CTNND2, HAUS8, GPHRB, TLR5, PTGES2, SNURF, MGST1, VNN1, KHNYN, CYP1A2, CAT, APBB2, SMCR8, HERPUD1, ECM1, SDF2L1,
ALOX12, TAP1, POLR3D, DIPK2A, SSMEM1, CLDN6, CYP4A22, GTSE1, PAIP1, MYL10, COL18A1, DNASE2, FGD6, ITGA3, FSHB, C1QB, MZT1, ABCG8, AASS, TFPI2, CRELD2, NUDT7, DCBLD1, MINDY3, LRRC15,
DHCR7, GSTA2, USP54, CHRNA1, ALS2, TCEANC2, MS4A6E, CA3, CYP4B1, IL9, NFYB, GPNMB, PPP1R10, CHORDC1, CP, TUBB6, APOA4, SCD, CLEC4G, INMT, TTPA, HPN, DNAJC25, AK3, CCR1,
PDIA6, ADH1C, FABP5P3, KLHL24, AOX1, PGLYRP2, TEX30, MUL1, IGFBP6, CKS2, RABGAP1L, SMTNL1, NT5E, REC8, RCAN1, FETUB, GAS2, GPC6, KIN, AQP8, F8A2, LIX1, FMO5, DNAJB11, MTX1,
GLO1, CYB5A, DENR, CAP1, ENPP3, DUSP1, MAFK, NCK2, LATS2, FXYD1, MED29, SLC38A4, PANX3, SNRPN, PLSCR1, SAA4, GPALPP1, ADI1, SLC12A3, FMO1, BEND7, DYRK3, DOP1B, KPNB1, DDI2,
MAPK9, GRB14, EGLN3, EPHA2, GRIN2B, WIPI2, LONP1, CLCNKA, DNM3, GSTA1, GLUD2, RASL11A, DUSP16, TWIST1, SMPDL3A, NDST2, BAK1, DNAJB9, CAPN8, SERPINB9, IPO7, PDGFRL, RRAD, IDUA, LIPA,
PPP1R3C, PIK3R1, CRCT1, RAD51B, NR1H4, HIP1, PPIB, KLF9, IER2, NFXL1, RND3, CMBL, PROS1, SLC10A2, ACOX2, DEFB116, RBMS1, INSIG2, ADH1B, ORM1, MPEG1, SLC35A1, ACSM1, SLC25A30, AHNAK,
GCSH, ABHD14B, ESRRG, GABRB3, MDFIC, GSDMD, SORD, RGS6, F13B, COL12A1, UBR4, ARL4A, CYP27A1, CITED2, CLCNKB, ANXA2, STARD10, SPATA18, ETFDH, FAABTP, MSN, PRIMA1, NEO1, AGMAT, DNAJA1,
BROX, CROT, GNPNAT1, SMURF2, ANXA6, GP2, MSRB1, MCM4, GABRA3, ADH1A, MCM6, PCGF2, SKA1, ESPN, FUOM, POP4, HMGCL, VCAM1, TCIM, MMUT, CPS1, INTS13, MBP, ALDOB, RABIF,
FASN, SRSF3, APOB, ARPC1A, GSTA5, PIGR, TMEM176A, TUBA1A, TM4SF1, HYOU1, BAAT, KSR1, ADK, SELP, HSD17B2, SPP1, PEX2, GJB2, CCK, ACAA1, LY6D, GNAL, GLRX, MCOLN2, PEDS1,
CALR, BCL7C, MTARC1, PEDS1-UBE2V1, ODC1, SLC25A37, SLC6A4, S100A6, IDH1, ARHGEF2, CAPN2, MTERF4, WNT8A, G0S2, GSC, CD63, FAS, FBP2, HCFC1, CBLC, ZFP36, MAFF, KRTCAP3, TCEAL9, NGF,
BAIAP2L1, LEP, RLBP1, TMEM41B, EPHX2, ZC3H12A, HGSNAT, GPBP1L1, ABCA8, NIPAL1, DDX3X, DLX2, PPL, JCAD, EMP1, SARDH, IGFBP4, UPP1, ROBO1, SLC2A2, CLIC1, IFNGR1, HILPDA, ENTPD5, NAIF1,
PKLR, LAS1L, CYP3A5, AQP2, FTCD, OGFOD3, NFATC3, CA7, SLC67A1, CHIC2, BTG1, CTCF, PEA15, MYADM, CYRIB, VWA5A, DENND1C, TBC1D30, HIF1A, BTC, SOX1, TEX101, IGDCC4, SLC40A1, CXADR,
ORM2, RAB19, SEC24B, TMEM176B, AKR1C1, EPHX1, ETHE1, STEAP4, AP1M2, LRRIQ1, AKR1C4, SULT1E1, BLTP3A, FN1, SLU7, C6, LRP10, SCP2, ABCB4, BCL11A
